# negative regulation of synoviocyte proliferation

Organism: Rattus norvegicus
Source: Gene Ontology annotations
Aspect: biological process
Evidence codes: ISO sequence orthology

Any process that stops, prevents or reduces the frequency, rate or extent of synoviocyte proliferation.

Genes annotated directly (1):
- Mir181c (microRNA 181c): acts upstream of, ISO

Identifier: GO:1901646
Synonyms: down regulation of synoviocyte proliferation; down-regulation of synoviocyte proliferation; downregulation of synoviocyte proliferation
Parent terms: is a negative regulation of epithelial cell proliferation; is a regulation of synoviocyte proliferation
Regulates: negatively regulates synoviocyte proliferation
